Transcription factor: trx (trithorax)
Species: Drosophila melanogaster
Database: TFLink, small- and large-scale evidence

Targets (821):
18w, 18w-RA, 4E-T, a6, Abca3, Abcd3, abd-A, Abd-B, Ac76E, Acsl, Acsl-RA, Act5C, AdamTS-A, AGO1, Ak3, Alp12, alpha-Est10, alpha-Man-Ia, alpha-PheRS, AlstR-RB, Amun, anne, AnxB10, aop, Aos1,
ap, APC4, apolpp, Aps, apt, apt-RB, ara, aralar1, Arc2, ari-1, Arl4, ash2, AstA-R1, Asx, Atg5, Atg8a, ATP8B, Atpalpha, ATPsynbeta, ATPsynO, Atxn7, Axud1, B-H1, B-H2, bab2,
Bacc, BcDNA.GH02712, BcDNA.GH06717, be, ben, Best1, beta'COP, betaTub60D, bi, Bmcp, BNIP3, Boh1, boi, boi-RD, bol, brat, brk, bs, BTBD9, btd, Btk, bun, bves, Bx, by,
c11.1, C15, C1GalTA, cad, Cad86C, Cad96Ca, CAHbeta, Calr, caps, caup, CCKLR-17D3, Cdk4, ced-6, Cftr, CG10139, CG10365, CG10433, CG10543, CG10543-RC, CG11049-RE, CG11071-RA, CG11076, CG11352-RD, CG11367, CG1146,
CG11629, CG12128, CG12128-RA, CG12134, CG12159, CG12159-RA, CG12214-RB, CG12260, CG12290, CG12395, CG1271, CG12730, CG12765-RA, CG12768, CG13085, CG13124, CG13204, CG13252, CG13300, CG13365, CG13631, CG13654, CG13850, CG13893, CG13907,
CG13917, CG14053, CG14053-RA, CG14450, CG14450-RA, CG14502, CG14656-RA, CG14755-RA, CG14971, CG14995, CG14995-RC, CG14995-RD, CG15599, CG15599-RA, CG15784, CG15891, CG15891-RA, CG15892, CG1628, CG16700, CG16936-RA, CG17090-RA, CG17129, CG17321, CG17544,
CG17646, CG17646-RA, CG17667-RB, CG17681, CG17681-RA, CG17735-RB, CG17834, CG17838-RE, CG17838-RF, CG1812, CG2129, CG2685, CG2694, CG2712, CG2875, CG2930, CG2991, CG30089, CG30492, CG30492-RE, CG3061, CG31141, CG31287, CG31287-RA, CG31522,
CG31522-RD, CG31619-RB, CG3164, CG31798, CG32016-RC, CG32017, CG32032, CG32115, CG32221, CG32264, CG32264-RB, CG32264-RE, CG32264-RF, CG32369, CG32512, CG32549-RA, CG32645, CG32717-RA, CG32782-RC, CG32813, CG32813-RC, CG32813-RD, CG32813-RE, CG33120, CG33155,
CG33484-RA, CG33542-RA, CG33947, CG34015, CG34164, CG34317-RA, CG34346-RD, CG34386, CG3815, CG4042, CG42240, CG42240-RA, CG42258, CG42331, CG42388-RF, CG42389-RG, CG42507, CG4267, CG42671, CG42709, CG42741, CG4286, CG43229, CG43658, CG45089,
CG45218, CG45428, CG46310, CG46385, CG4733, CG4949, CG4991, CG5004, CG5087, CG5151, CG5541, CG5611, CG5946, CG5953, CG6106, CG6126, CG6287, CG6293, CG6656, CG6785, CG6891, CG7120, CG7382, CG7737, CG7778,
CG7900, CG7950, CG7985, CG8004, CG8034, CG8861, CG9114, CG9302, CG9328, CG9338, CG9399, CG9547, CG9674, CG9921, CG9953, cher, CHES-1-like, CHES-1-like-RA, CHES-1-like-RB, chic, chinmo, chrb, ci, CIAPIN1, CkIalpha,
cl, cnc, Cnx14D, Coq8, cora, coro, corto, Cph, cpo, Cpsf160, CrebA, CRIF, Crk, crm, croc, ct, ctrip, Cyp18a1, Cyp4e2, Cyp6v1, D, D2hgdh, dac, Dad, dally,
dbo, dbr, Dfd, Dgk, Dhit, Dhpr, disco, disco-r, dlg1, Dll, dmrt99B, dnc, Doc1, Doc2, Doc3, Dok, Dp1, dpr18, Dr, Dredd, Drgx, drm, Dscam1, Dsp1, dsx,
dve, Dyro, Dys, E(bx), E23, E2f1, E5, EcR, eff, eIF4A, eIF4E1, eIF4H1, Eip74EF, Eip75B, elav, elB, emc, ems, en, erm, ERR, Esyt2, eve, ewg, exex,
ey, eya, eyg, eyg-RA, fas, fas-RA, Fatp3, fbp, fd102C, fd96Cb, FER, Fer1HCH, Fer1HCH-RB, Fer2LCH, Fit1, Flo2, Fmr1, fng, fog, for, fray, frj, fru, fry, fs(1)h,
fsd, ftz-f1, fwd, fz, fz2, Gadd45, Galt, Gbeta13F, gce, gce-RA, Gdap2, Gdh, gem, glob1, GLS, Glut4EF, Glyp, Gp150, Gp150-RC, Gpdh1, grh, grn, gro, gs, Gs1,
Gs2, gsb, Gsc, GstD1, GstE11, GstE12, gw, H15, HDAC6, HDAC6-RB, Hel25E, Hers, Hex-A, HGTX, Hipk, HmgD, Hmx, Hnf4, Hph, Hr3, Hrb98DE, Hsc70-3, Hsp22, Hsp26, Hsp70Ba,
hth, hwt, ics, Idgf3, Ilp8, imd, Imp, Indy, IntS10, inv, IP3K1, IP3K1-RA, Ip6k, Ir-RC, Irk1, ITP, itpl1, itpl2, Iyd, JhI-21, jim, Jupiter, jvl, Karl, Karl-RB,
kay, Kdm2, Kif3C, klar, klu, kn, knrl, KP78a, KP78b, KrT95D, ksh, L, l(1)G0320, l(1)G0469, lab, Lam, larp, lawc, lbe, lbl, lbm, lectin-28C, Lim1, Liprin-gamma, lms,
lola, lqfR, lz, M7BP, mab-21, mam, mamo, mamo-RC, mbl, Mct1, mdu, mdy, Mef2, mei-P26, Mekk1, Men, Mes2, MetRS, Mettl3, mfas, mfas-RG, mfas-RJ, mfas-RK, mfas-RO, MFS10,
MFS14, Mgstl, Mgstl-RA, mid, miple2, Miro, mirr, Mis12, Mkp3, Mks1, mlt, Mmp2, Mnt, Mob2, Moe, mor, Mrp4, mRpL53, mrt, msb1l, msi, msi-RB, Msp300, MsrA, mtgo,
mthl14, mthl3, mthl5, Mtl, mub, mura, mura-RC, Myc, myo, mys, Naa35, Nadk1a, Naprt, Naus, ND-MNLL, nej, neur, NFAT, Noa36, noc, nolo, Nop17l, Nost, Not1, Not1-RE,
Npc2b, nrv1, nrv2, Nt5b, Nt5c, Ntan1, ntc, NTPase, nub, nudC, nuf, nuf-RB, numb, Oatp74D, oc, Octbeta2R, ogre, olf186-M, omd, ome, opa, Optix, Or71a, orion, Oscillin,
otp, p115, Paics, pan, Parg, Pax, Pax-RF, pb, Pde8, Pdk1, pdm3, Pdp1, peb, pes, Pex13, Pfrx, Pfrx-RA, Pgant3, Pgk, PGRP-LA, PGRP-LC, PGRP-LF, ph-d, ph-d-RB, ph-p,
Phs, Pino, Pka-R2, PlexB, Plp, pnr, pnt, pod1, Poxm, PP2A-B'-RC, PP2A-B'-RK, prage, Prp16, Prps, ps, ps-RK, Psc, psq, ptc, Ptpmeg2, Ptx1, Pu, pum, Pur-alpha, Pvf1,
Rab18, Rab5, Rac2, Rad23, Rbp2-RB, Rcd2, rdx, red, Reg-5, regucalcin, regucalcin-RD, repo, REPTOR, retn, Rexo5, Rgk1, Rgl, rhea, rhea-RA, Rho1, RhoGAP19D, ringer, rn, RnpS1, RpL35,
RpL35-RA, RpL7-like, Rpp14a, RpS28b, RpS3A, rtv, run, salm, Sam-S, Samuel, Sarm, sax, sax-RA, sax-RB, sbb, Sclp, scny, Scr, scramb1, scro, scyl, sd, sdk, sdt, sdt-RB,
sens-2, Ser, sesB, Sfp26Ad, Sfxn1-3, sgg, sgl, Shark, shep, shn, shn-RC, shot, sima, skd, slgA, slp1, slp2, sm, SMC5, smg, smp-30, SNF4Agamma, so, sob, Socs36E,
sog, Sox100B, Sox100B-RA, Sox102F, Sox21b, SoxN, Sp1, spas, SpdS, speck, spn-A, Spn42Da, spoon, spri, Sptr, spz, sqz, sr, Srlp, srp, ss, Stt3A, stv, Su(H), su(sable),
Su(z)2, sv, svp, Synj, Syp, tacc, tacc-RA, tacc-RE, tapas, tara, Tdg, tei, Tektin-C, Ten-a, Tet, tey, Thd1-RA, Thor, Timp, tin, tkv, tkv-RA, tkv-RC, Tlk, tlk-RC,
tmod, tmod-RA, tmod-RC, tna, tna-RB, Tob, Toll-7, Tollo, tou, toy, Tpc1, Traf4, trbl, trc, Treh, Tret1-1, Trf2, trh, Trim9, Trl, trol, tsh, ttk, ttm50, tup,
twi, tws, UbcE2H, Ubqn, Ugt302C1, Ugt35A1, unc-13, unc-13-RB, unc-13-RC, unc-4, unc-5, unpg, upd2, upd3, ush, Usp7, Usp8, vari, vari-RB, vg, Vha100-2, Vha16-1, Vha68-2, vir-1, Vrp1,
Vrp1-RE, Vsp37A, Vsx1, Vsx2, vvl, wake, wcy, wdn, Wdr59, wech, wg, wit, wrd, Xrp1, yin, yuri, zfh1, ZnT41F, zormin, zpg, Zyx
